Organism: Homo sapiens
Source: Enrichr library BioPlex 2017
Set type: proteins that physically interact with the named protein or belong to its complex
Resource: http://bioplex.hms.harvard.edu/

Genes (10):
NXT2, MKRN2, NUP214, GPR37, CASC3, RGPD5, YARS2, NCBP3, GLE1, NXT1

Gene set: NXF1
